GO term: response to catecholamine
Species: Rattus norvegicus
Database: Gene Ontology annotations
Description: Any process that results in a change in state or activity of a cell or an organism (in terms of movement, secretion, enzyme production, gene expression, etc.) as a result of a catecholamine stimulus. A catecholamine is any of a group of biogenic amines that includes 4-(2-aminoethyl)pyrocatechol [4-(2-aminoethyl)benzene-1,2-diol] and derivatives formed by substitution.
Identifier: GO:0071869
Synonyms: response to catecholamine stimulus
Parent terms: is a response to monoamine; is a response to oxygen-containing compound
Child terms with annotated genes: cellular response to catecholamine stimulus (57); response to norepinephrine (14); response to dopamine (48); response to oxidopamine (1)
Aspect: biological process
Evidence codes: IDA direct assay; IEP expression pattern

Genes annotated directly (2):
- Adrb2 (adrenoceptor beta 2): involved in, IDA PMID:6381693
- Rnls (renalase, FAD-dependent amine oxidase): involved in, IEP PMID:18299506

Further genes annotated to more specific terms (64):
- Gna14 (G protein subunit alpha 14)
- Rgs9 (regulator of G-protein signaling 9)
- Htr2b (5-hydroxytryptamine receptor 2B)
- Gnao1 (G protein subunit alpha o1)
- Htr2c (5-hydroxytryptamine receptor 2C)
- Ppargc1a (PPARG coactivator 1 alpha)
- Il1rn (interleukin 1 receptor antagonist)
- Col1a2 (collagen type I alpha 2 chain)
- Adcy5 (adenylate cyclase 5)
- Klf16 (KLF transcription factor 16)
- Oprm1 (opioid receptor, mu 1)
- Adcy6 (adenylate cyclase 6)
- Gnal (G protein subunit alpha L)
- Hcn3 (hyperpolarization-activated cyclic nucleotide-gated potassium channel 3)
- Ccn1 (cellular communication network factor 1)
- App (amyloid beta precursor protein)
- Ptger1 (prostaglandin E receptor 1)
- Gna12 (G protein subunit alpha 12)
- Drd3 (dopamine receptor D3)
- Comt (catechol-O-methyltransferase)
- Egr1 (early growth response 1)
- Hdac2 (histone deacetylase 2)
- Htr3b (5-hydroxytryptamine receptor 3B)
- Gper1 (G protein-coupled estrogen receptor 1)
- Htr4 (5-hydroxytryptamine receptor 4)
- Aplp1 (amyloid beta precursor like protein 1)
- Gsk3b (glycogen synthase kinase 3 beta)
- Tgm2 (transglutaminase 2)
- Drd1 (dopamine receptor D1)
- Htt (huntingtin)
- Bdnf (brain-derived neurotrophic factor)
- Drd2 (dopamine receptor D2)
- Drd4 (dopamine receptor D4)
- Lrrk2 (leucine-rich repeat kinase 2)
- Htr7 (5-hydroxytryptamine receptor 7)
- Htr6 (5-hydroxytryptamine receptor 6)
- Slc6a4 (solute carrier family 6 member 4)
- Crot (carnitine O-octanoyltransferase)
- Id1 (inhibitor of DNA binding 1)
- Dnm2 (dynamin 2)
- Sin3a (SIN3 transcription regulator family member A)
- Fcsk (fucose kinase)
- Gna15 (G protein subunit alpha 15)
- Drd5 (dopamine receptor D5)
- Grk2 (G protein-coupled receptor kinase 2)
- Nherf1 (NHERF family PDZ scaffold protein 1)
- Ncstn (nicastrin)
- Prkd1 (protein kinase D1)
- Flna (filamin A)
- Nr1h4 (nuclear receptor subfamily 1, group H, member 4)
- Htr3a (5-hydroxytryptamine receptor 3A)
- Mir106a (microRNA 106a)
- Gnb5 (G protein subunit beta 5)
- Htr1a (5-hydroxytryptamine receptor 1A)
- Htr2a (5-hydroxytryptamine receptor 2A)
- Gnai1 (G protein subunit alpha i1)
- Mir17 (microRNA 17)
- Gk (glycerol kinase)
- Gnas (GNAS complex locus)
- Slc1a1 (solute carrier family 1 member 1)
- Gna11 (G protein subunit alpha 11)
- Dorip1 (dopamine receptor interacting protein 1)
- Nr4a3 (nuclear receptor subfamily 4, group A, member 3)
- Gnaq (G protein subunit alpha q)
